Transcription factor: CASZ1 (castor zinc finger 1) (part 2 of 2)
Species: Homo sapiens
Database: TFLink, small- and large-scale evidence

Targets, continued:
IFT70A, STXBP5L, WHR1, EFHD1, CHCHD4, IGHMBP2, TRMT1L, ELMOD1, IHH, ETNK1, LCORL, EHHADH, EXTL3, SV2B, TBCCD1, CEP290, CACNG2, MRPL27, SERTAD1, KCNB1, MYO1D, BLOC1S5, CCNB3, ARHGAP42, RAP1GAP,
PDPN, CDH15, ELF2, G6PC3, STX1B, TFR2, RRP1B, INSM1, GPR4, ZNF425, SWT1, PEMT, HECTD2, KCNQ1, UNC5A, WAPL, SGK1, MLKL, RNF10, RPL38, IGFBPL1, SLBP, ARAP3, KIAA0232, SETD6,
CFAP96, SNTB1, IL12A, PLIN3, HCFC2, DYNLL1, MAU2, WDR36, CPLX2, CNPY4, FADS6, ARHGEF4, MTHFD2, ATP5MF, GGH, GKAP1, KPNA3, RBM19, BORCS7, VAMP7, RTTN, STXBP3, ACBD5, MRPL32, STOX2,
NR6A1, ADO, SH2D7, CACNA1H, CAMK1D, NCBP3, NEMF, PDZD2, ST6GALNAC2, CCND3, MAPRE2, UBQLN4, TTC14, LHPP, ZNF391, CBLB, MATCAP2, RAB3C, TLL1, SETMAR, COMMD9, ADGRG6, REST, WDFY2, PSMD2,
RSPO3, VPS35L, RAD51B, PDGFA, NCSTN, TMOD2, USP48, ARAP1, MEN1, ZMIZ2, PPP1R16B, BDNF, CAB39, PIGO, TBL1XR1, DOK5, CRYBG1, INKA2, NPR3, FEM1B, PPP2R3A, ZNF829, PPME1, PDCD6, RPS3,
CACNG7, CRCP, C19orf44, SLC4A11, FBXO46, ALG10, GRAMD1C, IRF2, SYTL1, PRICKLE2, TACR1, ONECUT2, CCDC28A-AS1, LRRC32, GET4, SLC30A4, METRN, MYRIP, PALLD, SFTPC, SREK1, FOXD1, SNAPC3, ANKRD13A, LPCAT4,
METTL2A, C17orf67, TTC9B, REXO4, DUOX1, C1orf116, USP27X, WNT10A, PLCB3, FOLH1, SLC46A3, HAPLN1, MEX3A, ENO2, TSNAXIP1, ACAD8, TTLL4, SV2C, TANC1, RNF19A, TKFC, FAM185A, DOLK, JARID2, RDX,
RRAGD, EIF2S2, CSNK1D, COX14, KMT2B, WIF1, ZNF606, COX10, ART5, POLR1H, SLC25A48, GGNBP2, MPHOSPH6, RASA3, TMC5, POLR3E, TMEM61, ZNF776, GTF2A1, FTSJ3, AURKAIP1, ZBED4, DIPK1C, IQUB, TMEM38B,
DHX8, PLXNA4, ASF1A, COPS5, TRIM26, RBBP5, PAX9, PSMD1, BAHCC1, PKD1, WASF1, IL17D, ZNF169, POU3F1, MICOS10-NBL1, ZDHHC16, KIF19, GPR108, MATCAP1, IRX3, ARK2C, WASHC3, MIGA2, MT1X, ZSWIM5,
ANKRD23, KCNK3, NF1, TRUB1, HHIP, ABCA5, DOP1A, BRAF, PLEKHD1, ZMYM1, TMEM150A, DRC4, CREB3, CDH20, SEPTIN3, ZBTB7A, CCT4, SAXO6, ANO2, ERFE, ATXN7L1, NABP2, BMI1, MGRN1, SHOX2,
UBXN4, NKAIN1, APPBP2, ATL3, SSTR2, CORO7, DOK7, DDX31, SART1, RPL23, GAS2L3, SEZ6, HS1BP3, KCTD17, RETSAT, MYRF, FBXL19, AGFG1, TNFRSF18, SATB1, FGFR1, LTA4H, DNMT3B, ZNF317, COQ10A,
EXD3, CYP24A1, GNA11, GPT2, PRPF4, DMTN, ATP5F1A, DDX49, AGAP2, KCNS1, ZNF891, MSANTD4, HMGA1, VASP, LRRC71, TAS1R1, MYH9, C1orf52, ZNF226, CHM, LRRC45, BPNT1, ZNF839, EFCAB11, PRPF18,
FRG1, NIPAL2, MARF1, ADAMTS9, USPL1, SURF6, CACNA2D1, TUBA1C, FOXP2, UBB, ZFP14, COPA, ACTR1B, HIRIP3, MALT1, AHNAK2, CPNE8, NUP188, ZFP91, TUT7, PTPRD, STPG1, ZNF155, PGGHG, MKRN2,
G0S2, SDAD1, EGR3, PSD3, NCOA5, TSEN34, MRPS18B, ZNF331, WDR70, CTTN, TMCC2, LMTK3, CRBN, GPRC5C, ENOX2, ZNF140, KHDRBS3, ZNF527, ZNF790, ZNF354A, HMGN1, TONSL, ZNF419, IFTAP, COLEC12,
ATF6, TGFBI, GADD45G, ZBTB6, HSCB, LMAN2L, LRMDA, IFT140, PGCKA1, ANXA4, MSRB3, MED16, SULF1, ZBTB45, ZNF658, FYCO1, GFI1B, WNT6, GSTK1, ERAL1, GCFC2, ZNF599, HIF1AN, FBXO15, VPS41,
GNPTG, RPL24, ZNF10, PMEPA1, FGFR1OP2, MCL1, NDUFA2, IGFLR1, RALBP1, ZNF200, THADA, KCNH2, CMTM8, ATXN2L, COA3, UBE2D1, CLEC16A, ELMOD3, ESYT3, CCDC18, PAX4, TBR1, PRUNE2, TRPM3, GPN1,
BZW1, ITGB2, TNIK, INPP5K, SEMA7A, ZCCHC7, SLC38A11, GNAL, SLC35C1, SLC25A35, MAPK8IP3, TTLL7, BAALC, ECE1, UGT8, PECR, PROX1, PPP4R3A, SAMD5, SNAPC4, WWOX, NFATC2, TOR2A, NTNG2, STK35,
BRMS1L, WDR11, GNG13, ZFHX2, BIRC2, IDH1, NECAB1, ZNF609, ZMAT5, CYP51A1, SLC30A2, LCP1, MAD2L2, SNX16, XAB2, DRC9, ZNF281, SEC31A, AUTS2, ARID5A, ADCYAP1R1, HACE1, FBN1, ZNF628, KPNA1,
ASNSD1, LDLRAD4, ACADL, TRABD2B, ATPAF2, PAX5, WNT9A, RNFT2, CEP135, TLCD3B, PTGES3L, TESC, GALNT5, EDEM2, TRIM3, ZNF354C, TRIM44, CHCHD6, FOXP1, SMCR8, CCDC191, RASSF5, FAM168A, TM9SF4, ABHD14A,
PANK4, PTCD3, PPP1R12C, MGAT4B, MASP2, MMACHC, ZNF684, MYBL1, NR5A1, ABCF2, KCTD19, FAM193A, PMP22, NDUFAF6, KNL1, PRCP, UBA1, ZNF383, NUP153, KCND3, PHYH, LARS1, PPP3R1, PRMT3, SNAP23,
OVOL2, PRSS56, HSBP1, FMNL2, KBTBD6, PARP2, EEF1AKMT4, CRYM, GSTZ1, LEF1, TRMT61A, RBP4, ZNF639, SIPA1L3, HRK, RAD51, ZNF45, PHB1, MTCL1, KCNN1, NRDE2, KCNK2, CARS1, SERPINI1, CCDC6,
GALNT12, KCNK5, SRSF2, HHEX, MON1A, SLC26A5, PUM1, TMEM258, ZNF234, SH3BGRL2, LGR6, CRYBG3, EEF1A1, ADGRB2, VPS50, STRN, VRK3, MROH1, SLC4A8, CNOT4, TMEM170A, COL1A1, FOXN2, ELFN2, ELL,
KCNC1, PCBD2, NPY1R, DNAI3, GRWD1, CDK5, TMTC3, ST13, THTPA, ITGA1, MBTD1, CERT1, CCAR2, ZFP90, TRIQK, SCUBE2, ZNF420, PPP1R14B, ARFGEF3, RGS9BP, FAM131C, NUMA1, HSD17B4, ROBO3, PAXIP1,
GGACT, EPHA10, HELT, SATB2, EMSY, RSRP1, MEIS3, USP7, ZNF584, LHX6, ACSM3, AMOTL1, ALDH1A3, FEZF1, KANK4, PTDSS2, STAT5A, LAMP1, BANP, NCLN, R3HDM1, DPM2, MRPL34, UCP1, ECEL1,
CCDC117, KDM3B, FHL1, CEP104, RCN3, CYP27B1, GUCY1A2, NUCB1, AMER3, CCT3, CYS1, REX1BD, APPL2, GID4, BEGAIN, BARHL1, RNF150, TMEM129, CDHR3, INSYN1, COMMD1, ZNF619, HMX3, PRDM1, KCTD20,
RASGEF1C, RFPL2, SEC14L4, CRLF3, FAM81A, ARL8A, UTP11, CSNK1E, ZNF280D, NCALD, CACNB3, ZNF529, MTERF1, SMAD9, ABLIM2, MCF2, SCN5A, BANF1, PCSK6, FAM47E, FBF1, AP3B2, LIG1, IFT20, AMIGO1,
PLA2G6, MAP2K6, PWWP2B, CMTM3, DFFB, ZFR, RBM27, SYT7, ZNF546, CSNK1G2, CAND1, PDX1, BRMS1, TTC33, MARCKS, AFAP1L2, LZTS1, ZNF71, PA2G4, PEX26, TFEB, COX19, PDZD4, LINC03040, LCA5L,
C18orf54, NHERF1, PRKRIP1, KLHDC2, CCDC24, C1orf105, DGKI, COPS6, VTA1, BOD1, STYK1, TMEM147, FASTK, STAU1, ENKD1, SOX8, LRRC36, HMG20A, RIC8B, RAPGEF4, ARHGEF10L, EP400P1, CIAO2A, CBLL1, DNM1,
WNT11, PSEN2, MACROH2A1, AP5S1, SLC27A5, MAFB, PARP12, ANKS1B, WBP2, SNX17, RNF157, ZBTB37, UPK3A, KATNAL1, PAK6, WASHC4, BAIAP3, BCKDK, RPS6KB2, FRA10AC1, DENND2D, ADRB1, AARS2, RBM4, SH2B1,
NSA2, CRISPLD2, TMEM154, FSTL4, HPS5, KRTDAP, KBTBD8, CACNA1D, ZFYVE1, FBXW11, CHN2, FBXO48, TTLL6, JMJD8, NUDCD1, TOE1, SPHK1, CDK5RAP1, SH2D6, SIAH2, IRS2, TCEA2, CACNA1E, CDCA3, PLEKHH1,
DYM, ADAM11, TSACC, TMEM87A, PARM1, AK4, TACC3, B3GALNT2, UBE2F-SCLY, DNAJB13, SPCS2, KLLN, HPF1, INO80E, CPEB3, ST3GAL6, PDE4D, NMT1, UBL7, ENY2, DPH2, CCDC30, RPS15, ODR4, DDX47,
ZNF286A, ZCCHC24, SMIM1, CEMIP, ANKS3, XTBD1, SPTBN4, CRACDL, ZFP2, ZC3H12A, MUC1, DDX39B, NXPH1, MLPH, PDCD10, RAB11FIP2, GRIA3, MANF, GLI3, LPGAT1, CEP162, FIBCD1, CNIH4, CABP7, PGM5,
PHYHIPL, IFFO2, CYRIA, SCFD1, C14orf119, TRPM6, RPL36A-HNRNPH2, ZNF32, USP34, ZNF773, VAV3, CSMD2, CLINT1, PSMC4, PLS1, FBXL7, BHLHE41, HMCN2, SLC10A4, SHISAL2A, TRAPPC4, KCTD9, GTPBP3, TMEM179, RFX7,
TXNRD1, HNRNPK, PLPP4, FOXN3, MEA1, NEK10, AQP3, ZNF544, LMNB2, MARCHF4, ZNF260, AGAP1, SMAD2, DNAH7, GRN, GBP3, RAB3IP, UBALD1, IQCB1, KCTD16, SLC30A3, RNPS1, CA7, TAOK2, CYP46A1,
UNC5B, TARBP2, LOX, TFPT, ING3, ANKRD34B, LEMD2, TEF, PIERCE2, TRAF1, HMGCS1, SUGCT, ATXN2, SPTB, WDFY1, NT5C2, MYCBPAP, VANGL1, HDAC5, MPPE1, LHX2, FNDC1, EML6, TRIM16L, ROBO1,
GPR37, WDR24, PHF13, INTS15, ZNF416, CASTOR3P, ZNF763, CCNB1, NR2F1, TASP1, ATP2C2, SRRM3, CPOX, STEAP1, ACTR3C, MYL3, TUBGCP3, TOP3B, INTS13, SUPT7L, RGS9, MTR, TMEM145, TMEM70, KMT2D,
MRPS30, UTP3, MAMSTR, TMEM229A, SLC12A4, METTL26, LSM8, RAB5C, ITGA2, BCAT2, GMDS, SCAMP4, WSCD2, SOD2, CLN3, TMEM11, BRD8, TGS1, FAM3C, RGS7, RBFA, DRAM1, ADPRS, PLXNB3, C19orf73,
PAQR9, OAS1, ADAP2, TOP3A, DFFA, ALKBH8, RPL41, LYNX1, DPYSL3, NEDD8-MDP1, TSPAN11, MOGAT1, SLC27A2, GLTP, GPC1, CADM1, TLE2, TJP1, ZNF304, JPH4, SPON2, MELK, NLRC5, DNAJC28, NPRL2,
NCOA7, PRDM15, RERE, RSBN1, PSMD13, MAPDA, CSNK2B, RIPOR2, PROC, SLC39A11, ENOSF1, CDK8, PPP1R13L, NPM1, STX3, WNT5B, MACROD1, GTPBP2, ZSCAN18, ATPSCKMT, SUN1, GDF7, P2RX5, MTNR1A, KIF21B,
UBE2F, EN2, GDI2, ASAP1, ZNF589, PMF1, CCDC63, IFT27, C1orf21, TMEM68, WDR81, KALRN, CHCHD3, ARHGAP11B, RNF14, CYP26B1, VEZT, LRSAM1, RAB1B, SYNPO2, ACTN4, RTCB, CHCHD1, ENTPD2, CDKN1C,
TMEM214, TMEM230, NTHL1, ABCC5, C2CD3, HRH2, AHSA1, DNAJC10, PLEK2, SACS, JRK, NT5C1A, HNRNPDL, DGKZ, TRPV4, ZNF133, ICAM5, TCF12, GOSR2, DUSP3, NDUFAF1, PREP, SNRPB, AUP1, THAP11,
RBM15B, RPP21, UGT1A6, MRPL58, ASPHD2, NFAT5, C2orf92, CFAP92, METTL27, SLC35A1, NLGN1, KDM1A, ANKRD27, CCDC159, HEATR1, RBM24, CHFR, CLDN7, MYO18A, FOXN4, CTNS, CASC3, NOP14, TMEM45B, RPL15,
ZFYVE9, C11orf71, GMPPB, RBP7, MGLL, TTYH2, CYP2C18, ENTPD3, SLC35D3, EXO1, PPP2R5B, BOC, APP, PPARG, DCTN2, PTPN12, C2CD4A, CDC25B, CENPO, SNX27, BRF2, ZNF621, GOLGA7B, TSPAN18, SERPINB9,
NR3C1, WRNIP1, SLC17A7, C3orf18, ZNF567, NT5DC3, ZNF837, LGMN, RPL7L1, ARHGAP40, PKD2, COX7B, ADORA2A, ENO1, KCNIP3, RPTOR, FZD3, PITX2, PAIP1, RAP1B, NNT, RAI14, SLC24A4, PLEKHG5, LRRK2,
MACC1, LYSMD1, CHRNB1, SLC22A4, PLAAT1, AARSD1, HPCA, BICDL1, VPS36, ZSCAN31, KCNQ2, C1orf159, SLC27A4, RBM28, VPS52, PCGF1, MTMR9, PEX14, CCDC126, AGK, PSMA3, EPN1, RASGRP2, GFAP, DPH1,
ZNF551, NOL9, NOL4L, RPL31, CEP295, ST7, MLF2, IFT38, CLN6, SMIM20, CARF, ATP5MJ, GSK3A, SDK1, SLC22A15, GLB1L2, RSPO1, SUSD4, ARHGAP32, FBXO25, ADSS2, ADAMTS19, NIBAN3, MICOS10, FMNL1,
TDRD10, COL8A2, ARHGEF1, GPBP1, RPL13, F12, CACNG6, RBM7, MAPT, DLL4, RPL23A, DYNC1I1, SIX2, PPIB, CKS1B, EHD3, CACNB4, XPNPEP1, RECK, SCRIB, ATP5F1D, NSRP1, IL1R1, DOC2B, ANKH,
LARGE2, WIPF3, GRINA, ATE1, PLCD1, SLC33A2, AK5, ZC3H6, VPS18, SYNDIG1L, ATAD2B, SPINK2, ABI1, MYZAP, CLPB, DNAJC17, GFM2, RAPGEF5, TRABD, MBLAC2, DDX23, PIK3CB, IGDCC4, SHISAL2B, GRIN2C,
ISOC2, PCTP, GORASP2, SLC31A2, ZNF875, CCDC146, OPRK1, CDC26, ABCC3, SESN2, CFL1, TMCO4, LSM5, MAK, RPL8, CTNNB1, RPUSD3, TTC1, TNFRSF10D, TBC1D30, ADGRA2, H2AJ, TEX9, LDLRAD3, ZNF587,
RFLNA, KIAA1217, CCDC88B, SYMPK, TRAPPC13, PTGER2, LRRC38, PCSK4, ALPL, NOC2L, IFNLR1, NHEJ1, CARNS1, UBAC1, USP30, POP1, RAD18, PDS5A, EMX2, MRC2, SULF2, JUND, CALR3, CAPN1, ZNF736,
SEPTIN4, MRPS25, AGO4, SHH, GCLC, ZNF189, TSPAN5, INVS, KLF2, SLC15A1, NPL, PTOV1, ZNF490, TTI2, SPOCK3, ITGB7, KCNK6, SACK1G, HTRA2, VWA5B2, ZNF8, FOXA3, PLPP7, TMEM169, CPZ,
CUX2, EPB41L1, PUS3, CAMK2G, PET100, CLPX, KIF20A, ARRDC1, RPGRIP1L, EYA1, CCDC175, MNX1, POLR2E, FSD1, PYGO1, SGPL1, NFKBIA, GABARAPL1, ZNF319, UBA5, RBM33, ELOVL2, SMARCAD1, VPS51, FAM133B,
SEMA3G, SHISA4, KLHL2, MAEL, LAYN, STK4, HMSD, SLC52A3, FTO, TMEM253, TUBB2B, ID2, POR, POFUT1, GALC, MAD2L1BP, ZBTB5, RPS15A, ESRRG, RPL12, UNC13A, TBX1, TMEM255B, WDPCP, FAAH,
DPY19L2, FOXJ3, GDNF, GLO1, KL, LBHD1, EIF3H, NPFFR1, RILP, CCND2, EFHC1, GNB4, PLAGL2, TBX3, ESR1, NXPH3, SEMA3F, MED23, ZNF181, PPP4R1, CALCOCO1, CHN1, SNRPD3, TOMM20L, LRRC63,
DMTF1, DNAH2, SMARCA2, SAR1B, ZNF343, CMTM6, XRRA1, DLG4, SETD7, FIGLA, SHC1, KCNJ4, PGRMC2, SHISA5, GALNT3, ANK3, C12orf57, NACC2, SLC16A6, OPRL1, HMCN1, EPHA8, CAV1, WRAP53, PSENEN,
IMPG1, CDK9, CDC14B, GRHL1, ZFYVE28, P2RY6, SEMA5A, B4GALNT2, FUT8, IZUMO1, C1QTNF1, RCN1, PXDC1, H3-3A, GFUS, ZNF879, SLC22A31, WDCP, GEM, RCAN3, TRMT10A, GREM1, RPUSD2, ERICH1, ZDHHC2,
OSBPL5, MADD, ELOB, PIH1D1, AFTPH, ABTB3, NUP205, JAKMIP1, ASPHD1, UBTF, SFMBT1, GMPPA, PSCA, MIPEP, MRPL12, SESN1, HEY2, UCKL1, HSD11B1L, ZNF233, CAGE1, LZTR1, JCAD, RANGAP1, HPCAL4,
HPS6, PLD5, C1orf167, KCNB2, RPL5, ARMH4, CCDC88A, LLGL1, LHX4, ATP5PO, CCM2L, DRC7, DENND1A, DUSP4, SMARCD3, FAM241B, KAZALD1, POMGNT2, YWHAG, ENHO, ZNF283, MRPS22, DIMT1, RNF2, MCF2L2,
SPECC1, SRRM2, DAB2, RGS6, CTU1, CARMIL2, HOXC6, ZFPM1, NPTXR, HTR6, SLC35F2, TIAL1, KCNA2, BICDL2, BCS1L, SPSB4, LMNA, BEND7, CRNKL1, CDC7, FGF19, WNT3A, MT2A, PHF12, CC2D1A,
CACNG8, SVOP, SNX25, ZCCHC8, VSNL1, CYGB, SCARA5, NDUFB4, CRYBA2, NTNG1, ZNF550, NPHP4, BOD1L1, FST, OVOL1, FOXC2, MCOLN2, LPAR1, ASAP2, FBXL16, SNX31, CYB561D2, TBC1D19, SH3GL1, RNF212,
SAMD12, ZFP28, ACOT11, VDAC3, WBP4, PAMR1, NDRG2, ARFRP1, WIZ, RCOR3, PSORS1C1, QSOX2, TMEM59, CSRNP2, EIF4E3, SCAF4, RNF32, TDRD7, FGF20, VPS13C, PODXL2, SMG7, ZNF284, SLC24A1, B4GALNT3,
DPY30, ARHGEF28, SPEF1, TRIM23, RNF152, FBN3, NDE1, LAD1, ZNF774, FBXO43, HSPB9, ELP6, C7orf25, RHOF, CEP112, RAB3IL1, LRRC8C, FBXO9, CRHR1, NFKBIB, SFXN5, NUDT13, ZGPAT, PRPF19, PEX10,
TMEM106C, ZCCHC4, SCAMP1, PSMA2, RNGTT, ZNF786, LMTK1, CTHRC1, ZNF148, CCDC177, GASK1A, AMDHD1, CWC22, RAB37, ZNF341, YDJC, DPF3, NUDT12, CYP2J2, PRRX1, SYN1, PIANP, DCAF5, ZNF571, TOM1L1,
SLC6A1, SLC25A37, DHTKD1, NRG1, DNM1L, PDLIM4, TMEM151B, PODXL, PIGZ, CAPG, TSN, DNAAF3, HACD2, MYORG, PIGU, RIMS4, CPVL, PHACTR4, SNAI1, NUTF2, ITGA5, ZSCAN32, DAAM1, LUC7L3, C19orf81,
TYW1, MTRF1, HEYL, TOMM40, PLXNA2, SRSF9, SNTG1, POLR3G, EPB41L4A, AR, RLIG1, TLN1, INPP5B, POMGNT1, MED11, TXLNG, ZNF417, CNTD1, TMEM222, NCBP2, GTF2H4, CLDN6, TRIO, HOXB6, CYP39A1,
CBLN1, GARS1, ZNF225, LPXN, IRF6, MRPL48, PPP1R12B, TMCC1, MRPS26, SCN8A, CDK5R2, SLC3A2, POLDIP3, CPLX3, SQSTM1, TMEM33, PHLPP1, CCDC192, CDC25A, ANKRD63, PIDD1, ZNF227, MORF4L1, FRAT1, ACP6,
SLCO4A1, HDAC9, GAS2, NOX4, FGF13, STK33, ADCY1, PTPRB, HOXD10, RTEL1-TNFRSF6B, LIN37, KCNT1, C1QTNF4, CITED2, PLEKHM3, GAB2, BMAL2, DPCD, AHDC1, MTUS1, AVL9, COG4, TRA2B, PSMB7, MIS12,
SLC24A3, UNC80, LRP12, SLC25A27, DIRAS2, UBR2, EMILIN2, TMEM64, GFER, ULK4, AMN1, PLCG2, MPI, MFSD6, ZNF232, AGO1, ANKRD13B, OXTR, VSTM2A, SLC16A3, MIMS1, EEF1AKMT4-ECE2, RUSF1, CPE, PIKFYVE,
FNDC5, NOS3, C12orf43, TDRKH, LRRC3B, GIT1, ZFP91-CNTF, LYSMD2, CTIF, CREB1, STEAP2, LTO1, SAP30, KANK3, KICS2, ADD2, RFFL, DOK6, MIEN1, EPM2AIP1, CFAP276, CENPT, DDX55, MADCAM1, PALM2AKAP2,
HSPB6, CCT5, ILK, RHOBTB1, HTR7, BTG4, PPM1E, PDK2, APCDD1, ZNF446, RPP40, GMNN, MCM7, MIB1, UBE2L3, TMEM74, MBOAT7, GAB1, ZNF223, KAT6A, SF3B2, RGS17, ADAM33, MTOR, THYN1,
MELTF, PTEN, PPP1R1A, LATS1, ZNF594, ZNF25, GRIA2, TRIM47, PDIA5, MACIR, COQ5, PNKD, INO80D, PPP1R3C, HMGCL, SDCCAG8, N4BP3, CRAT, OXGR1, PTH2R, NTN1, TBXT, HS2ST1, BABAM1, KLHL23,
ZFTRAF1, MLLT1, ITGA3, ANG, E2F6, SEPTIN5, MAP3K10, TUFM, TMEM127, MAFA, CA13, PRKAB2, TMEM208, FANCC, KCTD5, ZNF385A, MED24, PRDM12, C1QL4, ARF4, ASXL3, CAMKV, EBF2, ELOVL7, VKORC1,
AP1S1, RPL17, YOD1, DENND3, MID1IP1, LRRC75A, MZT2A, MAST4, PARP1, CSE1L, ABTB2, PRPF31, MSI1, BICD2, POU2F2, RPS26, EBF3, FERMT1, ZSCAN5A, GEMIN6, ZNF26, ZNF286B, PNMT, DR1, DCUN1D2,
RPS13, NMT2, TMEM59L, BBS9, PTCD1, MTARC2, CIC, SHPK, MATR3, PNPLA6, RPS10-NUDT3, PRIM2, EIF1AD, NCMAP, CPM, MLNR, DAPK3, FBLN2, FDPS, FAM234B, ASB3, RTN1, MARK4, XRN1, TRIM13,
RPL9, UNK, SNRPE, SGF29, RBMS3, ATP5PF, GUCD1, TPR, DCLK3, CLPSL2, FAM171A2, ITPR1, OTUD4, GEMIN7, MICOS13, FEM1A, MPP3, GSX2, ADCK2, BMPER, GMFG, KDELR1, RASL11A, ZSCAN22, SSU72,
UBE2Q1, XPOT, SERTAD4, NFATC1, IL12RB2
